Disease: autosomal recessive spinocerebellar ataxia 29
Species: Saccharomyces cerevisiae S288C
Database: Alliance of Genome Resources disease annotations
Description: An autosomal recessive cerebellar ataxia characterized by delayed motor development in early infancy followed by difficulty walking due to an ataxic gait or inability to walk, hypotonia, and variably impaired intellectual development that has material basis in homozygous or compound heterozygous mutation in the VPS41 gene on chromosome 7p14.
Identifier: DOID:0070410
Synonyms: Barakat-van Ham-Kaya syndrome; BAVAHAKA; NEDHCA; neurodevelopmental disorder with hypotonia and cerebellar ataxia; SCAR29
Parent terms: is a autosomal recessive cerebellar ataxia
Evidence codes: IEA electronic annotation

Associated genes (1):
- VPS41 (Vps41p): implicated via orthology, IEA based on VPS41 (Hsa)
